Organism: Homo sapiens
Source: Rat Genome Database disease ontology annotations
Evidence codes: EXP inferred from experiment; IAGP association of genotype and phenotype; ISO sequence orthology

Genes annotated directly (145):
- ADCY5 (adenylate cyclase 5): IAGP from ClinVar; IAGP from ClinVar PMID:11310626
- ADRA2A (adrenoceptor alpha 2A): ISO PMID:21871540
- AFG2A (AAA ATPase AFG2A): IAGP from ClinVar PMID:25741868
- ALDH18A1 (aldehyde dehydrogenase 18 family member A1): IAGP from ClinVar PMID:21739576; IAGP from ClinVar PMID:25741868
- ALS2 (alsin Rho guanine nucleotide exchange factor ALS2): IAGP from ClinVar PMID:32581362
- AP4M1 (adaptor related protein complex 4 subunit mu 1): IAGP from ClinVar PMID:24700674
- ARSA (arylsulfatase A): IAGP from ClinVar PMID:25741868
- ARX (aristaless related homeobox): IAGP from ClinVar PMID:25741868
- ATL1 (atlastin GTPase 1): IAGP from ClinVar PMID:15184642
- ATP1A2 (ATPase Na+/K+ transporting subunit alpha 2): IAGP from ClinVar PMID:16088919
- ATP1A3 (ATPase Na+/K+ transporting subunit alpha 3): IAGP from ClinVar; IAGP from ClinVar PMID:15260953; IAGP from ClinVar PMID:28492532
- ATP5F1A (ATP synthase F1 subunit alpha): IAGP from ClinVar PMID:23599390
- ATP7B (ATPase copper transporting beta): IAGP from ClinVar PMID:25741868
- ATP8A2 (ATPase phospholipid transporting 8A2): IAGP from ClinVar PMID:25741868
- ATRX (ATRX chromatin remodeler): IAGP from ClinVar PMID:25741868
- C19orf12 (chromosome 19 open reading frame 12): IAGP from ClinVar PMID:25741868
- CACNA1C (calcium voltage-gated channel subunit alpha1 C): IAGP from ClinVar PMID:25741868
- CACNA1D (calcium voltage-gated channel subunit alpha1 D): IAGP from ClinVar PMID:25741868
- CACNA1G (calcium voltage-gated channel subunit alpha1 G): IAGP from ClinVar PMID:25741868
- CAMK2B (calcium/calmodulin dependent protein kinase II beta): IAGP from ClinVar; IAGP from ClinVar PMID:28492532
- CAPN1 (calpain 1): IAGP from ClinVar PMID:17576681; IAGP from ClinVar PMID:25741868
- CHD3 (chromodomain helicase DNA binding protein 3): IAGP from ClinVar PMID:22495309
- CNKSR2 (connector enhancer of kinase suppressor of Ras 2): IAGP from ClinVar PMID:25741868
- CNR1 (cannabinoid receptor 1): EXP from CTD PMID:17220914
- CNTNAP1 (contactin associated protein 1): IAGP from ClinVar PMID:25741868
- COL1A1 (collagen type I alpha 1 chain): IAGP from ClinVar PMID:25741868
- COL4A1 (collagen type IV alpha 1 chain): IAGP from ClinVar PMID:25741868
- CPT2 (carnitine palmitoyltransferase 2): IAGP from ClinVar PMID:10090476
- CREBBP (CREB binding lysine acetyltransferase): IAGP from ClinVar PMID:25741868
- CSF1R (colony stimulating factor 1 receptor): IAGP from ClinVar PMID:22197934; IAGP from ClinVar PMID:24120500
- CTNNB1 (catenin beta 1): IAGP from ClinVar; IAGP from ClinVar PMID:25741868
- CUL4B (cullin 4B): IAGP from ClinVar PMID:25741868
- CYP2U1 (cytochrome P450 family 2 subfamily U member 1): IAGP from ClinVar PMID:23176821
- DDX3X (DEAD-box helicase 3 X-linked): IAGP from ClinVar PMID:22722829
- EIF2AK1 (eukaryotic translation initiation factor 2 alpha kinase 1): IAGP from ClinVar PMID:25741868
- EIF2AK2 (eukaryotic translation initiation factor 2 alpha kinase 2): IAGP from ClinVar PMID:25741868
- EP300 (EP300 lysine acetyltransferase): IAGP from ClinVar PMID:25741868
- EYA1 (EYA transcriptional coactivator and phosphatase 1): IAGP from ClinVar PMID:10464653
- FA2H (fatty acid 2-hydroxylase): IAGP from ClinVar PMID:25741868
- FOXG1 (forkhead box G1): IAGP from ClinVar PMID:19578037
- FRMPD4 (FERM and PDZ domain containing 4): IAGP from ClinVar PMID:25741868
- GABRB2 (gamma-aminobutyric acid type A receptor subunit beta2): IAGP from ClinVar PMID:25741868
- GAMT (guanidinoacetate N-methyltransferase): IAGP from ClinVar PMID:15108290
- GBA1 (glucosylceramidase beta 1): IAGP from ClinVar PMID:12595585
- GRIA3 (glutamate ionotropic receptor AMPA type subunit 3): IAGP from ClinVar PMID:20716669; IAGP from ClinVar PMID:25741868
- GRIN1 (glutamate ionotropic receptor NMDA type subunit 1): IAGP from ClinVar PMID:25741868
- GRIN2A (glutamate ionotropic receptor NMDA type subunit 2A): IAGP from ClinVar PMID:25741868
- HARS1 (histidyl-tRNA synthetase 1): IAGP from ClinVar PMID:17576681; IAGP from ClinVar PMID:25741868
- HEXA (hexosaminidase subunit alpha): IAGP from ClinVar PMID:10083731
- HPD (4-hydroxyphenylpyruvate dioxygenase): IAGP from ClinVar PMID:32581362
- HTRA1 (HtrA serine peptidase 1): IAGP from ClinVar PMID:25741868
- IDH2 (isocitrate dehydrogenase (NADP(+)) 2): IAGP from ClinVar PMID:20171147
- IFIH1 (interferon induced with helicase C domain 1): IAGP from ClinVar PMID:24686847
- IQSEC2 (IQ motif and Sec7 domain ArfGEF 2): IAGP from ClinVar PMID:21686261
- KAT6A (lysine acetyltransferase 6A): IAGP from ClinVar PMID:25741868
- KCNC3 (potassium voltage-gated channel subfamily C member 3): IAGP from ClinVar PMID:28492532
- KCNQ2 (potassium voltage-gated channel subfamily Q member 2): IAGP from ClinVar PMID:12742592; IAGP from ClinVar PMID:17576681; IAGP from ClinVar PMID:28133863
- KCNT1 (potassium sodium-activated channel subfamily T member 1): IAGP from ClinVar PMID:25741868
- KCTD7 (potassium channel tetramerization domain containing 7): IAGP from ClinVar PMID:25060828; IAGP from ClinVar PMID:28492532
- KDM5C (lysine demethylase 5C): IAGP from ClinVar; IAGP from ClinVar PMID:25741868
- KIF1A (kinesin family member 1A): IAGP from ClinVar PMID:25265257; IAGP from ClinVar PMID:25741868
- KIF5A (kinesin family member 5A): IAGP from ClinVar PMID:18853458
- KIF7 (kinesin family member 7): IAGP from ClinVar PMID:25741868
- KLHL7 (kelch like family member 7): IAGP from ClinVar PMID:25741868
- KRAS (KRas proto-oncogene, GTPase): IAGP from ClinVar PMID:20147967
- LAMA2 (laminin subunit alpha 2): IAGP from ClinVar PMID:16199547
- LETM1 (leucine zipper and EF-hand containing transmembrane protein 1): IAGP from ClinVar; IAGP from ClinVar PMID:25741868
- LMNA (lamin A/C): IAGP from ClinVar PMID:10908904
- MAGEL2 (MAGE family member L2): IAGP from ClinVar PMID:25473036
- MCOLN1 (mucolipin TRP cation channel 1): IAGP from ClinVar PMID:11030752
- MECP2 (methyl-CpG binding protein 2): IAGP from ClinVar PMID:28492532
- MORC2 (MORC family CW-type zinc finger 2): IAGP from ClinVar PMID:25741868
- MRPS34 (mitochondrial ribosomal protein S34): IAGP from ClinVar PMID:25741868
- MT-ATP6 (mitochondrially encoded ATP synthase 6): IAGP from ClinVar PMID:19626676
- MTOR (mechanistic target of rapamycin kinase): IAGP from ClinVar PMID:23636326
- MTR (5-methyltetrahydrofolate-homocysteine methyltransferase): IAGP from ClinVar PMID:25741868
- NBAS (NBAS subunit of NRZ tethering complex): IAGP from ClinVar PMID:25741868
- NEFL (neurofilament light chain): IAGP from ClinVar PMID:12477167
- NFIX (nuclear factor I X): IAGP from ClinVar PMID:25741868
- NPC1 (NPC intracellular cholesterol transporter 1): IAGP from ClinVar PMID:10521290
- NTRK1 (neurotrophic receptor tyrosine kinase 1): IAGP from ClinVar PMID:10982191
- OGT (O-linked N-acetylglucosamine (GlcNAc) transferase): IAGP from ClinVar PMID:25741868
- OPHN1 (oligophrenin 1): IAGP from ClinVar PMID:25741868
- PAH (phenylalanine hydroxylase): IAGP from ClinVar PMID:10394930
- PDHA1 (pyruvate dehydrogenase E1 subunit alpha 1): IAGP from ClinVar PMID:25741868
- PIGT (phosphatidylinositol glycan anchor biosynthesis class T): IAGP from ClinVar PMID:24906948
- PLA2G6 (phospholipase A2 group VI): IAGP from ClinVar PMID:16783378; IAGP from ClinVar PMID:18414213; IAGP from ClinVar PMID:19138334
- PMM2 (phosphomannomutase 2): IAGP from ClinVar PMID:10386614
- PMP22 (peripheral myelin protein 22): IAGP from ClinVar PMID:25741868
- PMPCA (peptidase, mitochondrial processing subunit alpha): IAGP from ClinVar PMID:26657514
- POLG (DNA polymerase gamma, catalytic subunit): IAGP from ClinVar PMID:26467025
- POLR3A (RNA polymerase III subunit A): IAGP from ClinVar PMID:16199547; IAGP from ClinVar PMID:21855841; IAGP from ClinVar PMID:25741868
- POLR3B (RNA polymerase III subunit B): IAGP from ClinVar PMID:22036172; IAGP from ClinVar PMID:25741868
- PPT1 (palmitoyl-protein thioesterase 1): IAGP from ClinVar PMID:19201763
- PRKN (parkin RBR E3 ubiquitin protein ligase): IAGP from ClinVar PMID:25741868
- RAB11A (RAB11A, member RAS oncogene family): IAGP from ClinVar PMID:25741868
- RANBP2 (RAN binding protein 2): IAGP from ClinVar PMID:25741868
- RARB (retinoic acid receptor beta): IAGP from ClinVar PMID:14973393
- REEP1 (receptor accessory protein 1): IAGP from ClinVar PMID:25025039; IAGP from ClinVar PMID:25741868
- RINT1 (RAD50 interactor 1): IAGP from ClinVar PMID:25741868
- RLIM (ring finger protein, LIM domain interacting): IAGP from ClinVar PMID:25741868
- RNASEH2A (ribonuclease H2 subunit A): IAGP from ClinVar PMID:21454563; IAGP from ClinVar PMID:25741868
- RNASEH2B (ribonuclease H2 subunit B): IAGP from ClinVar PMID:16845400
- ROGDI (rogdi atypical leucine zipper): IAGP from ClinVar PMID:22424600
- RTN2 (reticulon 2): IAGP from ClinVar PMID:25741868
- RYR1 (ryanodine receptor 1): IAGP from ClinVar PMID:15731587
- RYR3 (ryanodine receptor 3): IAGP from ClinVar PMID:10664581
- SAMD9L (sterile alpha motif domain containing 9 like): IAGP from ClinVar PMID:25741868
- SART3 (spliceosome associated factor 3, U4/U6 recycling protein): IAGP from ClinVar PMID:37296101
- SCAMP5 (secretory carrier membrane protein 5): IAGP from ClinVar PMID:25741868
- SCN8A (sodium voltage-gated channel alpha subunit 8): IAGP from ClinVar PMID:24888894
- SDHA (succinate dehydrogenase complex flavoprotein subunit A): IAGP from ClinVar PMID:20484225
- SDHAF1 (succinate dehydrogenase complex assembly factor 1): IAGP from ClinVar PMID:25741868
- SETBP1 (SET binding protein 1): IAGP from ClinVar PMID:20436468
- SETD1B (SET domain containing 1B, histone lysine methyltransferase): IAGP from ClinVar PMID:25741868
- SF3B4 (splicing factor 3b subunit 4): IAGP from ClinVar PMID:25741868
- SLC16A2 (solute carrier family 16 member 2): IAGP from ClinVar PMID:16974106; IAGP from ClinVar PMID:20083155
- SLC25A46 (solute carrier family 25 member 46): IAGP from ClinVar PMID:25741868
- SNX14 (sorting nexin 14): IAGP from ClinVar PMID:25439728
- SPAST (spastin): IAGP from ClinVar; IAGP from ClinVar PMID:10699187; IAGP from ClinVar PMID:25741868; 1 more
- SPG11 (SPG11 vesicle trafficking associated, spatacsin): IAGP from ClinVar PMID:19105190; IAGP from ClinVar PMID:19194956; IAGP from ClinVar PMID:25741868
- SPG7 (SPG7 matrix AAA peptidase subunit, paraplegin): IAGP from ClinVar; IAGP from ClinVar PMID:16534102; IAGP from ClinVar PMID:21623769; 1 more
- SPTAN1 (spectrin alpha, non-erythrocytic 1): IAGP from ClinVar PMID:28492532
- SPTBN1 (spectrin beta, non-erythrocytic 1): IAGP from ClinVar PMID:25741868
- SQSTM1 (sequestosome 1): IAGP from ClinVar PMID:24042580
- STEEP1 (STING1 ER exit protein 1): IAGP from ClinVar PMID:25741868
- STUB1 (STIP1 homology and U-box containing protein 1): IAGP from ClinVar PMID:24719489
- SURF1 (SURF1 cytochrome c oxidase assembly factor): IAGP from ClinVar; IAGP from ClinVar PMID:10443880
- TANGO2 (transport and golgi organization 2 homolog): IAGP from ClinVar PMID:25741868
- TARDBP (TAR DNA binding protein): IAGP from ClinVar PMID:18309045
- TBC1D24 (TBC1 domain family member 24): IAGP from ClinVar PMID:23526554
- TBX19 (T-box transcription factor 19): IAGP from ClinVar PMID:25741868
- TCEAL1 (transcription elongation factor A like 1): IAGP from ClinVar PMID:25741868
- TCF20 (transcription factor 20): IAGP from ClinVar PMID:25741868
- TH (tyrosine hydroxylase): IAGP from ClinVar PMID:25741868
- TMEM151A (transmembrane protein 151A): IAGP from ClinVar PMID:25741868
- TNFAIP3 (TNF alpha induced protein 3): IAGP from ClinVar PMID:25741868
- TRAPPC4 (trafficking protein particle complex subunit 4): IAGP from ClinVar PMID:25741868
- TUBB (tubulin beta class I): IAGP from ClinVar PMID:25741868
- TUBB2B (tubulin beta 2B class IIb): IAGP from ClinVar PMID:25741868
- TUBB3 (tubulin beta 3 class III): IAGP from ClinVar PMID:18414213
- UGP2 (UDP-glucose pyrophosphorylase 2): IAGP from ClinVar PMID:25741868
- VPS4A (vacuolar protein sorting 4 homolog A): IAGP from ClinVar PMID:25741868
- WASHC5 (WASH complex subunit 5): IAGP from ClinVar PMID:17576681
- WFS1 (wolframin ER transmembrane glycoprotein): IAGP from ClinVar PMID:19292454

Genes annotated directly: IAGP from ClinVar (18):
DYRK1A, POLA1, CIC, KMT2B, GATAD2B, GNB1, TUBB4A, TCF4, SCYL1, CHMP1A, ABCC9, ZBTB18, RAB3GAP1, GFAP, DDHD1, ORC3, SLC1A4, APP

Further genes annotated to more specific terms (69):
AFG2B, AFG3L2, AHDC1, AMPD2, ANKFY1, AP1G1, APOB, ARNT2, ATP2B3, BCAS3, CACNB4, CCDC88C, CEP290, CHP1, CLN6, COQ4, CTC1, CYP7B1, DAB1, DARS2, DNMT1, EEFSEC, ELOVL4, EXOSC8, FAT2,
GAD1, GALC, GJC2, GLRX5, HPDL, HUWE1, INTS8, KCNA3, KCNMA1, KCNV2, KIF1C, MARS2, MED27, MKS1, MTHFR, MTPAP, NAGLU, NKX6-2, NSRP1, PEX10, PGBD5, PIK3R5, PNPLA6, POT1, PUM1,
SACS, SCN2A, SETX, SHMT2, SLC2A1, SNRNP200, STN1, STXBP1, SYNE1, SYNE2, TBCE, TGFBR1, TMEM67, TMX2, TNR, TTBK2, TUBA4A, UFC1, VAMP1

Disease: Muscle Spasticity
A form of muscle hypertonia associated with upper MOTOR NEURON DISEASE. Resistance to passive stretch of a spastic muscle results in minimal initial resistance (a 'free interval') followed by an incremental increase in muscle tone. Tone increases in proportion to the velocity of stretch. Spasticity is usually accompanied by HYPERREFLEXIA and variable degrees of MUSCLE WEAKNESS. (From Adams et al., Principles of Neurology, 6th ed, p54)
Identifier: DOID:9007428
Synonyms: Clasp Knife Spasticity; Spastic; SPASTICITY
Parent terms: is a muscular disease; is a Muscle Hypertonia
Child terms with annotated genes: spastic ataxia (59); syndromic X-linked intellectual disability Turner type (1); X-linked intellectual disability-psychosis-macroorchidism syndrome (3); Hengel-Maroofian-Schols syndrome (1); neurodevelopmental disorder with spasticity and poor growth (1); neurodevelopmental disorder with cardiomyopathy, spasticity, and brain abnormalities (1); neurodevelopmental disorder with seizures, hypotonia, and variable spasticity (1); neurodevelopmental disorder with progressive spasticity and brain abnormalities (1); neurodevelopmental disorder with microcephaly, cortical malformations, and spasticity (1); dystonia 9 (1); NEURODEVELOPMENTAL DISORDER WITH HEARING LOSS AND SPASTICITY (1); Childhood-Onset Spasticity with Hyperglycinemia (1); Methylenetetrahydrofolate Reductase Deficiency (5); USMANI-RIAZUDDIN SYNDROME, AUTOSOMAL RECESSIVE (1); NEURODEVELOPMENTAL DISORDER, NONPROGRESSIVE, WITH SPASTICITY AND TRANSIENT OPISTHOTONUS (1); Cerebroretinal Microangiopathy with Calcifications and Cysts (3); NEURODEVELOPMENTAL DISORDER WITH SPASTICITY, CATARACTS, AND CEREBELLAR HYPOPLASIA (1); Neurodevelopmental Disorder with Progressive Spasticity and Brain White Matter Abnormalities (2); Webb-Dattani Syndrome (1); NEURODEVELOPMENTAL DISORDER WITH SPASTICITY, SEIZURES, AND BRAIN ABNORMALITIES (1); Neurodevelopmental Disorder with Epilepsy, Spasticity, and Brain Atrophy (1); Leukoencephalopathy, Motor Delay, Spasticity, and Dysarthria Syndrome (1); NEURODEVELOPMENTAL DISORDER WITH CEREBELLAR HYPOPLASIA AND SPASTICITY (1)
